Compton-North congenital myopathy
Danio rerio, Alliance of Genome Resources disease annotations

A congenital myopathy that has material basis in homozygous mutation in the CNTN1 gene on chromosome 12q12 and that is characterized antenatally, by fetal akinesia, intrauterine growth restriction and polyhydramnios, and, following birth, by severe neonatal hypotonia, severe generalized skeletal, bulbar and respiratory muscle weakness, multiple flexion contractures, and normal creatine kinase serum levels.

Identifier: DOID:0080101
Synonyms: CMYO12; CMYP12; CNTN1-RELATED CONDITION; congenital myopathy 12; MYPCN
Parent terms: is a autosomal recessive disease; is a physical disorder; is a congenital myopathy; is a congenital myasthenic syndrome
Evidence codes: IEA electronic annotation

Associated genes (2):
- cntn1a (contactin 1a): implicated via orthology, IEA based on CNTN1 (Hsa), Cntn1 (Mmu)
- cntn1b (contactin 1b): implicated via orthology, IEA based on CNTN1 (Hsa), Cntn1 (Mmu)
